Organism: Homo sapiens
Source: Probes & Drugs

Targets (5):
- GALR3 (galanin receptor 3): cellular pActivity 6.0
- HTT (huntingtin): biochemical pActivity 5.1
- LMNA (lamin A/C): biochemical pActivity 6.25
- NR2F2 (nuclear receptor subfamily 2 group F member 2): cellular pActivity 5.49
- RORC (RAR related orphan receptor C): biochemical pActivity 5.45

Compound: HSP90-IN-27
